microRNA set: proximal tubule development
Species: Homo sapiens
Database: miEAA, miRPathDB GO Biological process mature

microRNAs (1):
hsa-miR-1207-5p
